Set: establishment of vesicle localization
Species: Homo sapiens
Database: Harmonizome dataset GO Biological Process Annotations 2023
Description: The directed movement of a vesicle to a specific location. (Gene Ontology, GO_0051650)
Link: http://amigo.geneontology.org/amigo/term/GO_0051650
Set type: biological process
Association: gene-biological process associations from curated gene annotations
Measurement: association by literature curation

Genes (19):
CCDC186, CDK5, COPS5, DNM2, F8A1, IKBKG, KIF5A, KIF5B, KIF5C, LIMK2, RAB11A, RAB27A, SNAPIN, SPG11, SYNJ1, SYT11, TESK1, TMEM230, TOR1A
